Transcription factor: ZNF205 (zinc finger protein 205)
Species: Homo sapiens
Database: ChEA3, Enrichr query co-occurrence library
Content: the 300 genes that most often appear with the factor in gene lists submitted for enrichment analysis

Co-occurring genes (299):
NCOA3 HOOK2 BHLHE40 PKN1 GDF15 EGR1 MRPS12 ITM2C FOS HAGHL CELSR1 DDIT4 CCDC85B MRPL41 PLEC JUN SMIM29 MRTFA PXDN ID1 FANCA NR2F6 AGRN AURKB IRF7
GATD3 IER5L TINAGL1 BCAT2 HHAT CHD6 JUNB DDR2 PRKCSH PIGQ BBC3 ID3 FZD9 LRP3 RARA CIC CTDSP2 PTP4A3 ZNF428 CDKN1A POLR1G TSPAN4 CXCL10 IER2 TNFRSF12A
PRNP HSPB1 NR4A1 PDPK1 BCAR1 ANTKMT FSCN1 HYAL1 LMNA LRIG1 ABCB1 LRFN4 SOX4 LTBP4 FASN GADD45G SOCS3 HOOK1 ISG15 TMEM132A ETF1 NR1D1 PDLIM7 NPDC1 METRN
GADD45B SSBP4 RHOT2 PKMYT1 NEURL1 BCL3 GIPC1 DUSP12 NAPSA DOHH HMGA1 MELTF DLEC1 CSTB MCRIP2 TRAF4 NR5A1 SPSB3 SOX12 EPN1 CHTF18 LZTS2 DNPEP FBF1 AKAP12
ATP5F1D KIFC3 CACNA1A PALM DUSP6 JUND IGFBP2 NOTCH1 GC MAZ FGFR1 IRF2BPL EFNA2 MDK MBD3 PGAP3 CRIP2 RALGDS MIB2 ZNF467 IFIT3 SIGIRR ZNF414 ANGPTL4 SLC29A1
UPP1 DBN1 SCARF2 TFAP4 CIRBP ATF3 CROCC CEP131 NTHL1 HCFC1R1 MYC NHERF2 RELB MT2A TBL3 NUBP2 RAB40C DDAH2 PTMS H2AX PGF OGFR MLF2 COL18A1 S100A9
ABHD17A TNK2 CCDC124 ZFPM1 TBKBP1 LGALS1 TELO2 TRMT61A PIM3 SERPINB8 FBXL19 PWWP2B IRF1 ETV4 MACROD1 RNF208 FOSB KLF2 AMOTL2 PGAP6 NFKBIL1 FEM1C ZNF768 SAC3D1 LAMA5
HSPG2 DDOST SDF2L1 TRABD PTMA CHEK2 RASSF7 RHOB CKB APOE POLD1 SPATA2L WDR18 UBALD1 RHBDL1 PRR7 GPC1 BAX ID2 NPPC MAPK8IP3 NCOR2 EGFL7 SLC75A1 IRF2BP1
HMOX1 SF3A2 EPHB3 EPHA2 GLIS2 AHDC1 TRIM28 SERTAD1 BCL7C QTRT1 MYBL2 PACSIN3 CCN1 KLF6 SOAT2 RPUSD1 WDR24 LFNG PLXNB2 BCL6 ROGDI CCN2 PPDPF VSIG2 MICALL2
H1-10 MZF1 SREBF1 JUP FLYWCH1 FLYWCH2 MPND SCAND1 MAD1L1 RABAC1 ALDOA PHLDA1 SLC16A3 PRR5 RARG ZNF579 RNF126 CBX4 TXNIP HSPBP1 CXXC5 FN1 MKNK2 TSC22D1 ZNHIT2
PMVK IFITM3 ETV5 TNRC18 PCDHB16 MMP17 NECTIN2 ARID5A PHLDA3 WDR90 RCOR2 ADAMTSL4 TRIB3 NOL6 EVA1B SERPINH1 IRS2 RIN1 POLR1B PLEKHH3 DLL1 POLRMT MAP3K6 ZFP36 NDUFB7
FBRSL1 DHRS3 ZNF628 SPHK2 CCND1 HMG20B SIRT6 GRN LY6E CDC42EP1 AMDHD2 LTBP2 HES6 CPNE1 EPHB4 FADS1 KHSRP SERINC2 BTG2 AGPAT2 CCDC106 NOP53 SCAF1 SHC2
